Compound: PD228595
Species: Homo sapiens
Database: Probes & Drugs

Targets (6):
- AMPC: biochemical pActivity 4.4
- KMT2A (lysine methyltransferase 2A): biochemical pActivity 4.6
- MEN1 (menin 1): biochemical pActivity 4.6
- RORC (RAR related orphan receptor C): biochemical pActivity 5.72
- SKA: biochemical pActivity 5.95
- TGR: biochemical pActivity 4.65
